Organism: Homo sapiens
Source: Gene Ontology annotations
Aspect: cellular component
Evidence codes: IBA biological aspect of ancestor; IDA direct assay; IEA electronic annotation; IGI genetic interaction; IPI physical interaction; NAS non-traceable author statement

Genes annotated directly (7):
- APH1A: part of, IDA PMID:12297508; IDA PMID:25043039; IDA PMID:26280335; IPI PMID:26280335; 2 more
- APH1B: part of, IDA PMID:12297508; IGI with APP, PSEN1 PMID:12763021; IBA; IEA
- NCSTN (nicastrin): part of, IDA PMID:12297508; IGI with APP, PSEN1 PMID:12763021; NAS PMID:22086926; IDA PMID:25043039; 3 more
- PSEN1 (presenilin 1): part of, IDA PMID:10801983; IDA PMID:12297508; IGI with APP PMID:12763021; IDA PMID:26280335; 3 more
- PSEN2 (presenilin 2): part of, IDA PMID:12297508; IDA PMID:36272978; IBA
- PSENEN: part of, IGI with APP, PSEN1 PMID:12763021; IDA PMID:25043039; IDA PMID:26280335; IPI PMID:26280335; 2 more
- TMED10 (transmembrane p24 trafficking protein 10): part of, IDA PMID:16641999; IEA

GO term: gamma-secretase complex
A protein complex that has aspartic-type endopeptidase activity and contains a presenilin catalytic subunit (either PSEN1 or PSEN2), an APH1 subunit (multiple genes and splice variants exist), nicastrin (NCT), and presenilin enhancer (aka PEN-2 or Psenen), as the core complex. Variants of the complex with different subunit compositions differ in localization and specific substrates. Additionally, variants of the complex exist that contain a additional regulatory subunit as well as the four core subunits; known regulatory subunits include gamma-secretase-activating protein (aka gSAP), TMP1 (aka TMED10), and CD147 antigen (aka basigin). Gamma-secretase cleaves type I transmembrane protein substrates, including the cell surface receptor Notch and the amyloid-beta precursor protein.
Identifier: GO:0070765
Synonyms: presenilin complex
Parent terms: is a plasma membrane protein complex; is a catalytic complex
